Organism: Canis lupus familiaris
Source: Gene Ontology annotations
Aspect: molecular function
Evidence codes: IBA biological aspect of ancestor; IEA electronic annotation

Genes annotated directly (2):
- CARS1 (cysteinyl-tRNA synthetase 1): enables, IEA; IBA
- CARS2 (cysteinyl-tRNA synthetase 2, mitochondrial): enables, IEA; IBA

GO term: cysteine-tRNA ligase activity
Catalysis of the reaction: ATP + L-cysteine + tRNA(Cys) = AMP + diphosphate + L-cysteinyl-tRNA(Cys).
Identifier: GO:0004817
Synonyms: cysteinyl-tRNA synthetase activity
Parent terms: is a aminoacyl-tRNA ligase activity
